# Anti-thyroglobulin antibody positivity

Organism: Homo sapiens
Source: Human Phenotype Ontology gene annotations

The presence of autoantibodies (immunoglobulins) in the serum that react to thyroglobulin.

Genes with this phenotype in their diseases (9):
- AIRE (autoimmune regulator): autoimmune polyendocrine syndrome type 1 (OMIM:240300, 3/17)
- CARD10 (caspase recruitment domain family member 10): immunodeficiency 89 and autoimmunity (OMIM:619632, 1/2)
- DOCK11 (dedicator of cytokinesis 11): autoinflammatory disease, multisystem, with immune dysregulation, X-linked (OMIM:301109, 1/8)
- FCGR2C (Fc gamma receptor IIc (gene/pseudogene)): Immune thrombocytopenia (ORPHA:3002, frequent)
- NFKB2 (nuclear factor kappa B subunit 2): immunodeficiency, common variable, 10 (OMIM:615577, 1/4)
- POMP (proteasome maturation protein): proteasome-associated autoinflammatory syndrome 2 (OMIM:618048, 2/2)
- PTCRA (pre T cell antigen receptor alpha): immunodeficiency 126, susceptibility to (OMIM:620931, 1/2)
- RASGRP1 (RAS guanyl releasing protein 1): immunodeficiency 64 (OMIM:618534, 1/2)
- THRB (thyroid hormone receptor beta): Resistance to thyroid hormone due to a mutation in thyroid hormone receptor beta (ORPHA:566243, frequent); thyroid hormone resistance, generalized, autosomal recessive (OMIM:274300, 1/2)

Genes in whose patients this phenotype was looked for and not seen (2):
- TG (thyroglobulin): thyroid dyshormonogenesis 3 (OMIM:274700, 0/1)
- TSHR (thyroid stimulating hormone receptor): familial hyperthyroidism due to mutations in TSH receptor (OMIM:609152, 0/1)

Identifier: HP:0032069
Synonyms: Anti-thyroid globulin antibody positivity; TgAbs
Parent terms: is a Anti-thyroid antibody positivity
